Organism: Homo sapiens
Source: miEAA, GO Annotations indirect mature

microRNAs (141):
hsa-miR-101-3p hsa-miR-10b-5p hsa-miR-5695 hsa-miR-3170 hsa-miR-145-5p hsa-miR-6512-5p hsa-miR-196a-5p hsa-miR-3667-3p hsa-miR-3613-3p hsa-miR-5003-3p hsa-let-7f-5p hsa-miR-30c-5p hsa-miR-208b-5p hsa-miR-183-3p hsa-miR-30a-5p hsa-miR-450a-2-3p hsa-miR-23b-3p hsa-miR-4763-3p hsa-miR-6761-3p hsa-miR-34a-5p hsa-miR-193b-5p hsa-miR-4284 hsa-miR-3927-3p hsa-miR-148b-3p hsa-miR-4452
hsa-miR-6855-5p hsa-let-7g-5p hsa-miR-5088-3p hsa-miR-7152-5p hsa-miR-623 hsa-miR-6810-5p hsa-miR-27b-3p hsa-miR-4698 hsa-miR-375-3p hsa-miR-607 hsa-miR-410-3p hsa-miR-542-3p hsa-miR-24-3p hsa-miR-8056 hsa-miR-519e-5p hsa-miR-208a-5p hsa-miR-6505-5p hsa-miR-4752 hsa-miR-6079 hsa-miR-22-3p hsa-miR-515-5p hsa-miR-5003-5p hsa-miR-21-5p hsa-miR-204-5p hsa-miR-30b-5p
hsa-miR-4500 hsa-miR-30e-5p hsa-miR-129-5p hsa-miR-30a-3p hsa-miR-877-5p hsa-miR-326 hsa-miR-199b-5p hsa-miR-9-5p hsa-miR-192-3p hsa-miR-6740-5p hsa-miR-6833-5p hsa-miR-524-5p hsa-miR-199a-5p hsa-miR-376c-5p hsa-miR-330-5p hsa-miR-627-3p hsa-miR-4458 hsa-miR-1305 hsa-miR-449a hsa-miR-139-5p hsa-miR-335-5p hsa-miR-2110 hsa-miR-519d-5p hsa-miR-26b-5p hsa-miR-8485
hsa-miR-5701 hsa-miR-181a-5p hsa-miR-4635 hsa-miR-1304-3p hsa-miR-6831-5p hsa-miR-4326 hsa-miR-5006-3p hsa-miR-92a-1-5p hsa-miR-202-3p hsa-miR-4700-5p hsa-miR-3150a-3p hsa-miR-6763-5p hsa-miR-499b-5p hsa-miR-143-3p hsa-miR-376b-5p hsa-miR-30d-5p hsa-miR-4282 hsa-miR-137-3p hsa-miR-363-3p hsa-miR-26a-5p hsa-miR-4755-5p hsa-miR-637 hsa-miR-124-3p hsa-miR-4655-5p hsa-miR-335-3p
hsa-miR-214-3p hsa-miR-5196-3p hsa-miR-98-5p hsa-miR-8063 hsa-miR-211-5p hsa-let-7d-5p hsa-miR-4450 hsa-miR-1266-3p hsa-miR-7150 hsa-miR-3121-5p hsa-miR-200b-3p hsa-miR-8089 hsa-miR-4772-3p hsa-miR-6890-3p hsa-miR-4667-5p hsa-let-7a-5p hsa-miR-4650-3p hsa-miR-1-3p hsa-miR-146a-5p hsa-let-7b-5p hsa-miR-342-3p hsa-miR-4736 hsa-miR-7155-5p hsa-let-7c-5p hsa-miR-34b-3p
hsa-miR-1277-3p hsa-miR-1207-5p hsa-miR-935 hsa-miR-296-3p hsa-miR-34c-5p hsa-miR-296-5p hsa-miR-200c-3p hsa-miR-3691-5p hsa-let-7e-5p hsa-miR-144-3p hsa-miR-1264 hsa-miR-6857-5p hsa-miR-128-3p hsa-miR-4793-5p hsa-miR-4480 hsa-let-7i-5p

microRNA set: cardiac septum morphogenesis (GO:0060411)
